ZNF227 (zinc finger protein 227)
Homo sapiens, ChEA3 tissue library, upper GI

Content: genes co-expressed with the factor in samples of this tissue

Co-expressed genes (300):
ELOCP3, AC090960.1, RP11-56H16.1, RP11-347H15.5, RP11-93H12.3, OR6C4, CTD-2315A10.2, CEP57L1P1, AC245015.1, RP11-678D18.1, RPL21P109, RP11-451O13.1, RP11-254B13.4, CD200R1L, CTC-448F2.3, RP11-296O14.1, RP11-432F4.2, GAPDHP39, RP11-440K22.1, CXADRP3, RP13-75G22.1, METTL27, C19orf81, SLC22A10, RP11-193E15.4,
TMEM253, IMMP1LP1, CTC-260E6.2, RP3-406A7.3, AC105399.2, TEKT5, DRAM2, RP11-134F2.7, LAMP5, MUSK, OR10R1P, HAPLN4, RP11-570P14.1, RHOQP1, AGXT, CH17-125A10.1, RPL5P6, AC108039.1, CDC42EP5, PAQR6, NBPF17P, RP11-83J16.1, FAM228A, ABCD2, RP11-57C19.2,
CASP9, MORF4, PDE8B, SCAMP5, RP11-446E24.4, BCAN, NPAT, SOX10, RP11-310N16.1, KCNQ2, CTC-493P15.2, RP3-486D24.1, ADRA2C, PSD2, HEY1, CTCF, NDUFB4P11, RBM18, ELOBP2, SLC47A1, RBM34, CTH, NWD2, ATP6V0E1P1, RAD51AP2,
FANCE, AC007560.1, DECR1, UBE2F-SCLY, GOLGA1, HMGB1P31, PNMA8B, TMEM64, HAVCR2, RP11-203I2.2, RPL21P123, SMARCE1P6, NEU1, ACTG1P14, RPL22P19, CTC-260F20.3, RP13-140E4.1, SHC4, GPR37L1, REEP2, UBXN7, SAXO5, RP11-536C10.1, TRAPPC13, FRAT1,
CNTNAP5, RPL17P25, ZNF334, RPL12P36, RPH3AL, CTD-2587H24.1, DTX3, RPS4XP9, SIGLECL1, OLFM3, RNF13, KRT8P36, RP11-435F13.2, RP13-33H18.1, ZXDB, ALG12, PBOV1, KLHDC8A, NLGN1, NHLRC3, RMDN3, KLHL12, RPSAP43, BMS1P11, NAP1L6P,
PABIR1, HSP90AB6P, FAM114A1, ROPN1, RAB39B, UPF3B, LNP1, ADAM22, RP11-343B5.1, RPL12P27, CELA3B, PTGES3L-AARSD1, LGALS14, ASGR1, GMCL1, SEPTIN7P7, MTND1P8, PPM1M, B3GALT2, MATN4, VANGL2, UTS2B, CACNB3, RPS20P35, F2RL2,
TSSC4, ZNF621, RSPRY1, TTBK1, OLFML2A, ATP5PBP1, SPDYE3, ZNF132, TLR7, CTD-2550O8.7, A1CF, RP11-345K20.2, RP11-23E10.4, RMI1, ADGRL3, NAT16, BRIP1, RPL3P3, ATP11A, RAB28, ZNF630, MRPS18B, POLE2, MEGF10, RP11-474D14.2,
RTN4RL2, SARM1, LRRC7, C17orf107, VPS41, CABP7, ZNF134, ARL8A, NTSR1, NUP210L, ZNF671, NOS1AP, AC013429.5, ESCO1, TUBGCP4, PABPC3, SERBP1P6, HSF2BP, ZNF683, RPL7P36, NOXRED1, RPL36AP33, AC006026.1, GIPC3, CACNB1,
GRIK1, POLB, RPS11P1, RP11-104G3.7, RP11-708L7.9, KCNMB3, EYA4, HS3ST5, SORCS1, AC005154.8, CSGALNACT2, RP11-445P17.5, ZNF536, AC138517.6, TLCD5, DCTN4, SERPINE2, BMS1P9, TEAD3, ZNF689, DNAJC4, AL353898.1, MTND6P18, RP11-318C24.1, UQCRBP1,
MLF1, RP11-173M1.5, MEP1B, EPHA3, ACAA2, FAM180A, SSBP3, LY6G6D, RPL5P4, C19orf18, CBX3P3, TMEM150C, RP11-42D20.1, IQCJ, EMC6, GGACT, TUBB4A, FAM177A1, UBE2V1P2, RP11-697E2.9, EIF3EP1, SNX18P8, SAP25, RP11-809N8.5, TTC9B,
CFAP418, TRHDE, PRH1-PRR4, RP11-520B13.8, TMEM256, MINAR1, RP11-709A23.2, RABL2B, SLC2A3P4, OTUD5, HDAC1P2, GTF2IP7, MTCO2P11, MTCO3P13, KHDRBS3, LYSET, RPL5P34, ACOX2, LSM1P1, TMEM183A, MMP17, TET2, RPL15P18, RAB5C, SBK3,
LAX1, RP11-51L5.2, ANKRD50, BCAS3, ZCCHC12, RPP38, C6orf120, PNPLA8, STMN4, COL6A4P2, RNF138, MAPRE2, AC093166.1, ATP7A, PRSS53, TRUB1, DCAF15, LANCL2, MYL10, CREBL2, MKRN2, JDP2, DMGDH, TOPORS, COL22A1
